chromosome passenger complex localization to spindle midzone
Gallus gallus, Gene Ontology annotations

A cellular protein complex localization that acts on a chromosome passenger complex; as a result, the complex is transported to, or maintained in, a specific location at the spindle midzone. A chromosome passenger complex is a protein complex that contains the BIR-domain-containing protein Survivin, Aurora B kinase, INCENP and Borealin, and coordinates various events based on its location to different structures during the course of mitosis. The spindle midzone is the area in the center of the spindle where the spindle microtubules from opposite poles overlap.

Identifier: GO:0035853
Synonyms: chromosomal passenger complex localization to spindle midzone; chromosome passenger complex localisation to spindle midzone; chromosome passenger complex localization to central spindle; chromosome passenger complex localization to spindle equator; CPC complex localization to spindle midzone; CPC localization to spindle midzone
Parent terms: is a protein-containing complex localization; is a protein localization to cytoskeleton
Aspect: biological process
Evidence codes: IEA electronic annotation

Genes annotated directly (1):
- KLHL21 (kelch like family member 21): involved in, IEA
